Hsp70 protein binding
Xenopus tropicalis, Gene Ontology annotations

Binding to a Hsp70 protein, heat shock proteins around 70kDa in size.

Identifier: GO:0030544
Parent terms: is a heat shock protein binding; is a protein-folding chaperone binding
Aspect: molecular function
Evidence codes: IBA biological aspect of ancestor; IEA electronic annotation; ISS sequence or structural similarity

Genes annotated directly (3):
- dnajc2 (DnaJ heat shock protein family (Hsp40) member C2): enables, IEA; IBA
- rnf207 (ring finger protein 207): enables, IEA; IBA
- hikeshi (heat shock protein nuclear import factor hikeshi): enables, ISS; IBA

Genes annotated directly: enables, IEA (7):
dnaja1, dnaja2, dnaja4, dnaja4.2, dnajb2, dnajb6, ficd

Genes annotated directly: enables, IBA (6):
- dnajb12 (DnaJ heat shock protein family (Hsp40) member B12)
- ttc4 (tetratricopeptide repeat domain 4)
- dnajc18 (DnaJ heat shock protein family (Hsp40) member C18)
- dnajb14 (DnaJ heat shock protein family (Hsp40) member B14)
- st13 (ST13, Hsp70 interacting protein)
- pacrg (parkin co-regulated)
